Transcription factor: Six2 (sine oculis-related homeobox 2) (part 3 of 4)
Species: Mus musculus
Database: UniBind robust binding sites
Method: ChIP-seq peaks with a well-placed motif match, within 1000 bases of a transcription start site; from most of the collection's experiments

Genes with a site, most supported first, continued:
Ndufc1, Gm38132, Nhlrc3, Proser1, Stoml3, Gm25132, Selenot, Siah2, 4930593A02Rik, Med12l, Gm43570, Gpr171, ENSMUSG00000036381, Gm16129, Kcnab1, ENSMUSG00000090120, ENSMUSG00000103620, Gm37305, 1110032F04Rik, Ift80, Smc4, Otol1, Golim4, Gm37256, Gm43326,
Rapgef2, 6430573P05Rik, Tmem144, Gria2, Gucy1b1, Sfrp2, Tigd4, Tmem154, Gatb, ENSMUSG00000085527, Rps3a1, Gm37933, Mrpl24, Mettl25b, Isg20l2, Crabp2, Nes, Naxe, Ttc24, Slc25a44, Gm37584, ENSMUSG00000093390, Msto1, Gm22935, Zbtb7b,
Hax1, Gm19710, Creb3l4, Sprr2j-ps, Crct1, Tdrkh, ENSMUSG00000097515, Gm42463, Selenbp2, Lysmd1, Scnm1, Cdc42se1, Mllt11, Adamtsl4, Tars2, Rprd2, Prpf3, Gm26594, Mrps21, C920021L13Rik, Ca14, H2ac21, Gm43534, Tent5c, ENSMUSG00000053957,
Man1a2, Vtcn1, Ptgfrn, ENSMUSG00000082415, Slc22a15, Gm18894, Ampd1, Dennd2c, Ptpn22, Gm29560, Gm43584, Rhoc, Kcna10, Strip1, ENSMUSG00000078604, ENSMUSG00000105872, ENSMUSG00000089664, Gstm2, Atxn7l2, ENSMUSG00000088185, Gm43435, Prmt6, Rnpc3, S1pr1, Gm9889,
ENSMUSG00000104607, Gm29151, Gm22361, Rtca, Plppr4, Slc44a3, A530020G20Rik, Gm43607, Abca4, Usp53, Synpo2, Sec24d, Camk2d, Sec24b, Rpl34, Gm42997, Aimp1, Tbck, Gm23196, Cxxc4, ENSMUSG00000105545, Gm567, Rap1gds1, Gtf2b, Gm33758,
ENSMUSG00000064960, Ddah1, Rpf1, Adgrl4, ENSMUSG00000084343, St6galnac5, Slc44a5, AI606473, Lhx8, Gm42611, Srsf11, Depdc1a, Wls, Bpnt2, Sdcbp, Asph, ENSMUSG00000085558, Rad54b, Rbm12b2, Cibar1, Slc26a7, Mms22l, ENSMUSG00000085522, Map3k7, Rigi,
Enho, Pigo, Ccdc107, Tln1, Creb3, Clta, Dcaf10, ENSMUSG00000085876, Ccdc180, Tmod1, Xpa, Trmo, Nans, Alg2, Sec61b, Nr4a3, Cavin4, Plppr1, Abca1, ENSMUSG00000083735, Slc44a1, Elp1, Abitram, D630039A03Rik, Hsdl2,
Snx30, Slc46a2, Slc31a2, Bspry, Col27a1, Tmem268, Gm11233, Frmd3, Ptprd, ENSMUSG00000086293, Gm11414, Cntln, Dennd4c, Mllt3, ENSMUSG00000052767, Junos, Cyp2j6, 0610025J13Rik, Pgm1, Leprot, Pde4b, Gm12722, Usp24, Dhcr24, Pars2,
Ttc4, Acot11, Cyb5rl, Mrpl37, Cdcp2, 4933424M12Rik, Magoh, Czib, Zyg11b, Coa7, Rab3b, 8030443G20Rik, Gm12804, Cmpk1, Mknk1, Lurap1, ENSMUSG00000082592, Nasp, Mutyh, Toe1, Hpdl, ENSMUSG00000086417, Rps8, Gm26330, Snord55,
ENSMUSG00000095676, ENSMUSG00000094405, Slc6a9, Ipo13, Tmem125, P3h1, AU022252, Ybx1, Foxj3, Frg2f1, Col9a2, Mycl, ENSMUSG00000086153, Rspo1, Gm32371, Snip1, 5730409E04Rik, Azin2, Rnf19b, Nhsl3, Sync, ENSMUSG00000073753, Pef1, Sdc3, Srsf4,
Gm37711, Gmeb1, Rab42, Fgr, Tent5b, Trnp1, Nudc, Pigv, Gm29942, Rps6ka1, Cep85, Stmn1, ENSMUSG00000092812, Tcea3, Wnt4, ENSMUSG00000085823, Pla2g2c, Ubxn10, Tmco4, Akr7a5, Slc66a1, ENSMUSG00000094359, Mir7020, Igsf21, Padi3,
Gm13031, Sdhb, Fbxo42, Gm13074, Hspb7, Slc25a34, 4930455G09Rik, Pramel12, Pramel29, Tnfrsf1b, ENSMUSG00000093919, Zfp984, Gm20707, Mthfr, Clcn6, Mad2l2, Draxin, Srm, Gm13203, ENSMUSG00000086606, Pex14, Dffa, ENSMUSG00000085819, Ube4b, ENSMUSG00000085097,
Camta1, Acot7, Ajap1, Dffb, Cep104, Megf6, Prxl2b, Cfap74, Cdk6, ENSMUSG00000104656, Cldn12, Abcb1a, Sema3a, Gm26918, Magi2, 4921504A21Rik, Rsbn1l, A630072M18Rik, Ptpn12, Fam185a, Ccdc146, Armc10, Fbxl13, Pmpcb, ENSMUSG00000106269,
Gm43058, 5031425E22Rik, Nup42, Nos3, Abcb8, Tmub1, ENSMUSG00000105858, Gm26648, Rheb, ENSMUSG00000088842, Kmt2c, Insig1, Gm26608, Selenoi, Tmem214, Ucn, Zfp513, Ppm1g, Nrbp1, Gm9970, Zfp512, ENSMUSG00000106950, Gm43809, Gm10463, Ppp1cb,
Pisd, Fgfr3, ENSMUSG00000106896, Nicol1, Nat8l, Mxd4, Htt, Rgs12, Dok7, Lrpap1, Afap1, Mir7689, Tada2b, Cfap184, Gm42506, Jakmip1, Zbtb49, Lyar, Slc2a9, Bst1, Cd38, Prom1, ENSMUSG00000072962, Slit2, Gm42617,
8030423F21Rik, Rbpj, Dthd1, Gm3716, Tlr1, N4bp2, 1700126H18Rik, Gm43281, Gabrb1, ENSMUSG00000105489, Usp46, Gm42599, Gm15981, Cracd, ENSMUSG00000072852, Gm34648, Gm34728, Adgrl3, ENSMUSG00000106282, Scarb2, Mir1961, ENSMUSG00000106263, Anxa3, Bmp3, Enoph1,
Hnrnpdl, ENSMUSG00000098396, 5430416N02Rik, ENSMUSG00000098711, ENSMUSG00000098793, Gm42690, Cds1, Gm43787, Gm43547, Mir5619, Gbp10, Ephx4, Gm42902, Gm26692, ENSMUSG00000105421, Dr1, Idua, Lrcol1, Ddx51, Noc4l, Mn1, Gm26953, ENSMUSG00000098395, ENSMUSG00000099235, ENSMUSG00000104576,
Aym1, Gm43336, Myo1h, Git2, 2210016L21Rik, Sppl3, Cabp1, ENSMUSG00000107353, ENSMUSG00000096243, Pxn, Cit, Hspb8, Gm43122, Gm3786, Gm43785, Gm43275, Rasal1, Gm15749, Gm43068, Rph3a, Hectd4, Trafd1, Gm42020, Mapkapk5, Adam1a,
Gm42878, Anapc5, 4932422M17Rik, B3gnt4, Hcar2, Zfp664, Dhx37, Gm43752, Bri3bp, Gm43756, Slc15a4, Gm43474, Glt1d1, Mrps17, Sumf2, Asl, Crcp, Tmem248, Gm6598, Gm43418, Galnt17, Auts2, ENSMUSG00000084729, Mir3965, Clip2,
Gm42884, Rfc2, Cldn3, Tbl2, Hip1, Gm43091, Styxl1, Mdh2, Ywhag, Ssc4d, Fis1, Gnb2, Gm36266, Spacdr, Zfp113, Lamtor4, A430033K04Rik, ENSMUSG00000095016, Uncx, Chst12, Ttyh3, Sdk1, Ap5z1, Ankrd61, Tecpr1,
Gm43267, Gm15709, Nptx2, Rnf6, 8430423G03Rik, Gm23641, Ppp1r9a, Sdhaf3, Gm26774, Smim30, 1110019D14Rik, Foxp2, St7, ENSMUSG00000098525, ENSMUSG00000098567, ENSMUSG00000098874, ENSMUSG00000098570, Fam3c, Ndufa5, Wasl, Grm8, LOC118567373, Mir129-1, Gm26021, Calu,
ENSMUSG00000086854, Cep41, Plxna4, Gm13861, Tmem140, Mtpn, Chrm2, 9330158H04Rik, Dgki, Tmem213, Atp6v0a4, Zc3hav1, Tbxas1, Hipk2, Rab19, Tmem178b, Gm26833, Wee2, Gm37878, Trbv12-2, Trbv13-2, Zyx, Gm44284, Tas2r126, Gm43888,
Rny3, Zfp862-ps, Gimap4, Gm6559, ENSMUSG00000108236, Hoxa1, Hotairm1, ENSMUSG00000098537, Gm15050, 5730596B20Rik, Tril, Gm16499, 9130019P16Rik, 6430584L05Rik, Vopp1, Gm42889, Tacstd2, Igkv8-30, Igkv8-24, Eif2ak3, Thnsl2, Rmnd5a, Rnf181, Retsat, Elmod3,
Eva1a, Tacr1, Gm45145, Sema4f, Dok1, ENSMUSG00000079511, Ccdc142, Mrpl53, ENSMUSG00000087578, Ino80b, Cyp26b1, Nat8, Dusp11, 4930553P18Rik, D6Ertd527e, Aplf, E230015B07Rik, Efcc1, Gm44210, Kbtbd12, Abtb1, Gm15612, Vmn1r54, Slc41a3, Nup210,
Tmem43, Chchd4, Xpc, Lsm3, Nr2c2, Prickle2, Gm44220, Suclg2, Arl6ip5, Frmd4b, Mitf, ENSMUSG00000088699, Shq1, Gxylt2, Gm43950, Crbn, Sumf1, ENSMUSG00000100219, Srgap3, Gm44081, Camk1, Atp2b2, Tsen2, Mkrn2os, Mkrn2,
Tmcc1, ENSMUSG00000108038, ENSMUSG00000042087, Rasgef1a, Kdm5a, Hdhd5, Pex26, ENSMUSG00000078042, Apobec1, Gm44147, Atn1, Gm45234, Chd4, Cd9, ENSMUSG00000101162, Kcna1, Ndufa9, Ccnd2, ENSMUSG00000088177, Tspan9, ENSMUSG00000056771, Foxm1, Rhno1, BC064078, Gm44248,
Styk1, ENSMUSG00000108263, Bcl2l14, Dusp16, Crebl2, Ddx47, ENSMUSG00000108147, Slco1a5, Gm7457, St8sia1, Etnk1, ENSMUSG00000085414, Stk38l, Mrps35, Far2, ENSMUSG00000086777, ENSMUSG00000108148, Etfbkmt, Rps9, Leng9, Gm15494, Hspbp1, Kmt5c, Gm24537, Il11,
Ssc5d, Zfp787, Gm36371, Chmp2a, Ube2m, Nop53, ENSMUSG00000093249, Ccdc9, Qpctl, Snrpd2, Gemin7, Gm16174, Gm53033, Megf8, Lipe, 4732471J01Rik, Dmac2, Hnrnpul1, Itpkc, Coq8b, ENSMUSG00000082016, Map3k10, Zfp850, Timm50, Pak4,
Sirt2, Nfkbib, Catsperg1, Zfp790, Zfp383, Fxyd5, Fxyd1, Scn1b, Gm10640, Gpi1, ENSMUSG00000093216, Zfp536, Plekhf1, Zfp619, AI987944, Gm17102, AW146154, Gm20449, Zfp141, Zfp975, Etfb, Etfbl, Clec11a, Med25, Irf3,
Bcl2l12, Kash5, Gm23585, Ppfia3, Mtag2, Gm45619, Ruvbl2, Ftl1, ENSMUSG00000110350, Tulp2, 0610005C13Rik, Mamstr, Gm45486, Myod1, Misfa, Gm2788, ENSMUSG00000088722, Gm44937, Mir344, ENSMUSG00000093212, Entrep2, ENSMUSG00000109329, 4930429H19Rik, 0610006L08Rik, Sv2b,
1500012K07Rik, Akap13, Ticrr, Ap3s2, ENSMUSG00000097699, Furin, Gm15880, Wdr73, ENSMUSG00000083774, Rps17, Fsd2, Ramac, Tm6sf1, Gm32850, Gm45056, Sh3gl3, Gm45089, Adamtsl3, Cfap161, Cemip, Fah, Zfand6, ENSMUSG00000108532, ENSMUSG00000065875, Thrsp,
Rsf1, Aamdc, ENSMUSG00000108764, Gm45187, Gm18943, Arrb1, Ucp2, Relt, Gm44545, ENSMUSG00000110301, Clpb, Inppl1, Art1, Rrm1, Trim68, Trim12c, Tpp1, Eif3f, Ascl3, Dennd5a, Ipo7, Sbf2, Ampd3, B430319F04Rik, ENSMUSG00000077902,
Mical2, ENSMUSG00000109968, Spon1, Plekha7, Gm44777, Xylt1, Gm45153, Gm45084, Itpripl2, Eef2k, ENSMUSG00000053081, Usp31, Kdm8, Sbk1, Atp2a1, Aldoa, Mvp, Itgal, Zfp747, Zfp747l1, Phkg2, Gm28198, Stx4a, Inpp5f, Gm43580,
Ate1, ENSMUSG00000109225, Gm44891, Fam53b, Zranb1, Ctbp2, ENSMUSG00000110282, Edrf1, Dhx32, Fank1, Gm24581, Stk32c, Or12j4, Or12j5, Ifitm3, Rnh1, Irf7, Gatd1, Cd151, Gm10575, Ctsd, Lsp1, Gm49394, Ins2, Tssc4,
Trpm5, Gm38095, Tnfrsf22, Osbpl5, Mrgpre, Dhcr7, Mcoln1, Timm44, Cers4, Gm44516, ENSMUSG00000109271, Rab20, Adprhl1, Tmem255b, Spag11a, 6820431F20Rik, Nek5, Vdac3, Polb, Ank1, Gpat4, ENSMUSG00000103925, Sfrp1, 5430421F17Rik, Gm39147,
Letm2, ENSMUSG00000043794, Plpp5, Gm45647, 2310008N11Rik, ENSMUSG00000110345, Erlin2, Brf2, Nrg1, Gm9951, Gm29243, Gm4889, Gm34533, Gm45301, AI429214, ENSMUSG00000109932, Pcm1, Fam149a, Sorbs2, Slc25a4, Ing2, ENSMUSG00000074357, Spcs3, Wdr17, Sap30,
Galnt7, ENSMUSG00000110289, BC030500, Clcn3, Tll1, Naf1, Gm25661, Zfp866, Gm20422, Gmip, Borcs8, Rfxank, ENSMUSG00000079033, Tmem161a, Ssbp4, Gm45546, Pde4c, Slc5a5, Ocel1, Zfp882, Rab8a, Gm16091, Med26, Tom1, Gm45822,
Nr3c2, Prmt9, Ttc29, Zfp827, Usp38, Tbc1d9, ENSMUSG00000074228, Tecr, ENSMUSG00000110580, Pkn1, Il27ra, Rfx1, C330011M18Rik, Zswim4, Cacna1a, Trmt1, Mast1, Rtbdn, Rnaseh2a, Best2, Trir, Dhps, Gm2716, Heatr3, ENSMUSG00000055968,
Mir7071, Nkd1, Mir8110, ENSMUSG00000105321, Rpgrip1l, Fto, Ces1d, Gm45765, ENSMUSG00000110524, Rspry1, Katnb1, Usb1, Gm39234, E2f4, Mir328, ENSMUSG00000099127, Zdhhc1, Hsd11b2, Cenpt, Edc4, Wwp2, Ap1g1, Cmtr2, Vac14, Ddx19b,
Aars1, Gabarapl2, Kars1, Terf2ip, Vat1l, 4933408N05Rik, ENSMUSG00000110476, Dynlrb2, Cdh13, Taf1c, Mir7687, Mir7237, Aprt, Spg7, ENSMUSG00000064450, Fam89a, Kcnk1, Rbm34, Nrp1, Mir1903, Msantd4, Pdgfd, Ccdc82, Cep57, Mre11a,
Ankrd49, Panx1, Bkgd, Taf1d, Fbxl12, Ubl5, Icam5, Mir1900, Gm47079, Keap1, Atg4d, Mir199a-1, Prkcsh, Odad3, Ecsit, Pigyl, Zfp872, Zfp599, Gm39307, Septin7, Glb1l2, Gm47677, Gm31408, Kirrel3, Cdon,
Fez1, Tmem218, Slc37a2, Gm48081, Siae, Gm48814, ENSMUSG00000093745, Tlcd5, Gm36799, C2cd2l, Hmbs, Vps11, Slc37a4, Mir7085, Ddx6, Ttc36, Cep164, Apoa5, ENSMUSG00000110916, Cryab, Hspb2, Pou2af1, Dnaja4, Nrg4, Gm26868,
Cspg4, Cimap1c, Commd4, Cox5a, Cyp1a1, Ubl7, Stoml1, Loxl1, Nptn, Adpgk, Gm22099, Gm17853, Anp32a, ENSMUSG00000084540, Itga11, ENSMUSG00000094201, Smad3, Map2k1, Dennd4a, Clpx, Plekho2, Ciao2a, Herc1, Gm28195, Rora,
Foxb1, Sltm, ENSMUSG00000096160, Tcf12, 4930509E16Rik, ENSMUSG00000087052, Cd109, Gm46146, Gm37484, Cyb5r4, Cep162, Gm5370, Slc9a9, Rnf7, ENSMUSG00000098939, Pik3cb, Dzip1l, Stag1, Msl2, Gm37962, Cep63, Anapc13, Slco2a1, Rab6b, ENSMUSG00000111278,
Tmem108, Gm29154, Uba5, Acad11, Acp3, Atp2c1, Gm29123, Acy1, Cish, Gm17040, Nprl2, Cyb561d2, Slc38a3, Rbm5, ENSMUSG00000103658, Rhoa, Tcta, Gpx1, Gm37401, Gm37475, Usp19, Pfkfb4, Gm38004, Dhx30, Kif9,
Klhl18, Pth1r, Prss50, Glb1, Tmppe, Osbpl10, Gm48038, ENSMUSG00000097240, Azi2, Plcd1, Gm47320, Scn5a, Csrnp1, ENSMUSG00000111639, ENSMUSG00000111498, Rpl14, Hhatl, 1700048O20Rik, Gm49343, Ccr9, Slc6a20a, Gm17200, Lztfl1, Ppp2r3d, Gm14379,
Gripap1, Pqbp1, Timm17b, Hdac6, Tspan7, Ddx3x, Maoa, Kdm6a, ENSMUSG00000065068, Rp2, Jade3, Gm14884, Timp1, Il13ra1, Zcchc12, Pgrmc1, Septin6, Sowahd, ENSMUSG00000080942, Ocrl, ENSMUSG00000087365, Zfp449, Slitrk2, Fmr1, ENSMUSG00000098736,
Mamld1, Fate1, Bcap31, Abcd1, Rpl10, Tafazzin, Dnase1l1, F8, Fundc2, Dxz4, Pdk3, Magee2, Cysltr1, ENSMUSG00000083210, Prps1, Psmd10, Atg4a, Gm25915, Dcx, Apex2, Fgd1, Wnk3, Ribc1, Smc1a, Rpl7a-ps12,
Rps7-ps3, Mageh1, 9530051G07Rik, Nbdy, ENSMUSG00000109128, Zrsr2, Siah1b, Vegfd, Gemin8, Eif2s3y, Mrpl15, Lypla1, Gm37988, Tcea1, ENSMUSG00000097797, Gm24765, Snord87, Tcf24, ENSMUSG00000104025, Gm38223, Lactb2, ENSMUSG00000088943, Rpl7, Gm28095, Stau2,
Ly96, Gm45784, Gm28756, Defb44-ps, Gm16327, Ppp1r14bl, Adgrb3, Gm9884, Gm4785, ENSMUSG00000101612, Rab23, Zfp451, Bend6, Fam168b, Lman2l, Ankrd23, Chst10, ENSMUSG00000101299, ENSMUSG00000103106, Gpr45, ENSMUSG00000099576, Poglut2, Dnah7b, Tmeff2, Stat1,
Nab1, Hibch, Akap19, Gm28777, Asnsd1, Gm28551, Asdurf, Dnah7a, Stk17b, Hspd1, Hspe1, Rftn2, ENSMUSG00000097649, Plcl1, ENSMUSG00000087022, Gm17234, Aox4, Clk1, Ppil3, Nif3l1, Gm20257, Gm26813, Nop58, Fam117b, ENSMUSG00000104991,
1700039I01Rik, ENSMUSG00000086836, Mettl21a, Gm28982, Fzd5, Idh1, ENSMUSG00000073656, Gm37181, Rpe, Myl1, Gm37061, Ikzf2, Smarcal1, ENSMUSG00000110712, Rufy4, Aamp, Cnot9, Usp37, Ttll4, ENSMUSG00000098351, Abcb6, Ptprn, Asic4, ENSMUSG00000099996, ENSMUSG00000100562,
Gm24160, Ap1s3, Serpine2, Cul3, Gm37645, ENSMUSG00000065055, Mff, ENSMUSG00000097564, Mir6353, Fbxo36, Itm2c, Gm28884, Psmd1, Armc9, B3gnt7, Gm28626, Nucleolin, ENSMUSG00000073627, Gm37152, Pde6d, Gigyf2, Dgkd, Gm19582, ENSMUSG00000088371, Erfe,
Ift54, Twist2, Or9s15, Gm44099, Capn10, Septin2, Hdlbp, Sept2, Dtymk, D2hgdh, Slco4c1, Gin1, Ppip5k2, Gm29013, Relch, Pign, Gm37779, ENSMUSG00000054006, Vps4b, Epb41l5, Ptpn4, Dbi, 3110009E18Rik, Actr3, Slc35f5,
Ubxn4, Mapkapk2, Rassf5, Srgap2, Fam72a, Pm20d1, Slc41a1, Slc45a3, Rbbp5, 6030442K20Rik, Sox13, Atp2b4, Gm1627, Btg2, Syt2, Ppp1r12b, Ube2t, ENSMUSG00000097988, Tnnt2, Camsap2, Ddx59, 9230116N13Rik, Zfp281, Platr23, Gm24086,
ENSMUSG00000097448, Gm28556, Ptgs2, Ptgs2os, ENSMUSG00000103238, Smg7, Gm25336, Gm9530, Stx6, Qsox1, Tor1aip1, Tor1aip2, ENSMUSG00000109913, Cop1, ENSMUSG00000073528, Cacybp, 4933417C20Rik, Rabgap1l, Serpinc1, Tnfsf4, Fmo6, Prrx1, Slc19a2, Nme7, Blzf1,
4930568G15Rik, Tada1, Pogk, Lrrc52, Lmx1a, Pbx1, Uap1, Gm37748, Gm6345, Olfml2b, ENSMUSG00000103983, Dedd, Pfdn2, Nit1, Klhdc9, Usf1, ENSMUSG00000092085, Casq1, Gm24817, Or6h1-ps1, Gm36992, Gm38104, Akt3, Cox20, ENSMUSG00000086350,
Smyd3, Ephx1, Cnih3, Susd4, ENSMUSG00000094807, Disp1, Mia3, Hhipl2, Dusp10, 1700056E22Rik, Gm37800, Mtarc2, Lyplal1, Tgfb2, Gm29491, Gm37849, ENSMUSG00000104464, D730003I15Rik, Ints7, Dtl, Traf5, Gm26879, Hhat, Sertad4, Gm15867,
Gm37103, A330023F24Rik, Cd46, Ppp1r14c, Rmnd1, Dcph1, Oprm1, Ipcef1, Gm15536, Gm21321, ENSMUSG00000111165, Stxbp5, ENSMUSG00000112146, Epm2a, Gm48724, Ltv1, Gm8330, Reps1, Ect2l, Ccdc28a, ENSMUSG00000096977, Gm33056, Slc35d3, Sgk1, E030030I06Rik,
Raet1e, Gm5421, Gm40614, Stx7, Moxd1, Epb41l2, ENSMUSG00000111950, Lama2, Ptprk, Rnf146, Gm30698, Trmt11, Nkain2, Zup1, Frk, Gm31378, Tube1, Fam229b, Gtf3c6, ENSMUSG00000065870, Snord3a, Ostm1, ENSMUSG00000111293, Gm29245, Rps19-ps11,
Bend3, Gm48332, Dcbld1, Gopc, Gm47580, Nus1, Cep85l, Gm47641, Mcm9, Hsf2, 4930467K11Rik, Pkib, Fabp7, Smpdl3a, Ranbp2, Septin10, Gm53043, Dnajb12, Mir5108, Ddx21, Gm47257, Ddx50, ENSMUSG00000112901, Ccar1, Dnajc12,
1110002J07Rik, Gm26576, Nrbf2, Ado, Rtkn2, Tfam, Cisd1, Specc1l, Lrrc75b, Ggt1, Cabin1, Gstt3, Gm20441, Smarcb1, Gm867, Dip2a, Tspear, Krtap10-28, Krtap10-29, Icosl, Mir6908, Slc1a6, Plpp2, Tpgs1, Wdr18,
Cnn2, Arhgap45, Dazap1, Mir6911, 2310011J03Rik, Gm15124, Gm15123, Adat3, Scamp4, Sgta, Map2k2, Tektip1, Fzr1, Mir6913, Gm48551, BC025920, Zfp938, Chst11, ENSMUSG00000112084, 4930463O16Rik, Ckap4, Fhl4, Tmem263, Pwp1, Rtcb,
Fbxo7, ENSMUSG00000097692, Gm48461, Gm48463, Gm48464, 1810014B01Rik, ENSMUSG00000054027, Washc3, Chpt1, Arl1, Gm4925, Bltp3b, Ikbip, Apaf1, ENSMUSG00000098891, Gm18043, Cfap54, Cdk17, Usp44, Fgd6, Vezt, Gm49628, Gm48427, Gm33782, ENSMUSG00000080347,
ENSMUSG00000112647, Gm48884, ENSMUSG00000112082, Gm34983, Gm35722, Lrriq1, Pawr, Gm36283, Nap1l1, ENSMUSG00000112430, Trhde, ENSMUSG00000084865, Tph2, Rab21, ENSMUSG00000112301, Tspan8, Mdm2, Rap1b, Grip1, Grip1os3, Hmga2, Gm37505, Gm15910, Lemd3, ENSMUSG00000112539,
Tbk1, Xpot, Kics2, Mirlet7i, Gm19169, Lrig3, Atp23, Gm30539, Mbd6, ENSMUSG00000092593, Gli1, Stac3, Stat6, Sdr9c7, Naca, Atp5f1b, ENSMUSG00000111947, Spryd4, Pan2, Ankrd52, ENSMUSG00000088393, Gm26347, Gm29585, Rpl41, Erbb3,
Cdk2, Dnajc14, Tmem198b, Cd63, Bloc1s1, Itga7, ENSMUSG00000084310, Gal3st1, Sf3a1, Ccdc157, Ascc2, Ap1b1, Gas2l1, Emid1, Znrf3, Mrps24, Aebp1, Pold2, Ppia, H2az2, Snora9, Snhg15, Ccm2, Gm24000, Gm11992,
Sun3, Zpbp, Gm11998, Ppp3r1, 4933406G16Rik, Aftph, Ehbp1, ENSMUSG00000077621, Papolg, ENSMUSG00000084769, Bcl11a, ENSMUSG00000085167, ENSMUSG00000086439, Fancl, Nsg2, Snrnp25, Stk10, Efcab9, Tlx3, Gm12116, Kcnip1, Dock2, Spdl1, Tenm2, Mat2b,
ENSMUSG00000045877, Rnf145, Gm12158, Adam19, Gm12180, Snord96a, Trim41, Gm12185, Tgtp1, Zfp62, Mgat4b, Hnrnph1, Zfp454, ENSMUSG00000084744, Jade2, ENSMUSG00000108218, Rad50, Slc22a5, Ccdc69, Gm2a, Fat2, Mfap3, Fam114a2, Sap30l, 2010001A14Rik,
Larp1, Cnot8, ENSMUSG00000072898, Zfp867, ENSMUSG00000086536, Cops3, Gm12623, Shmt1, Map2k3, Map2k3os, Usp22, Aldh3a2, Slc47a2, Slc5a10, Ulk2, Gm12273, Zswim7, Ttc19, Ncor1, ENSMUSG00000086674, Trim16, ENSMUSG00000085113, Hs3st3b1, Myh1, ENSMUSG00000085479,
ENSMUSG00000085348, ENSMUSG00000087058, Gm12303, Ntn1, Ccdc42, Ccdc42os, Rangrf, Ctc1, Per1, Cyb5d1, Naa38, Mir6924, 2810408A11Rik, Neurl4, Acadvl, Asgr1, Slc16a13, Pelp1, Med11, Kif1c, Inca1, Gm48818, Pitpnm3, Med31, 4930563E22Rik,
ENSMUSG00000088747, Mybbp1a, Tax1bp3, Emc6, Rap1gap2, Mettl16, Hic1, Rpa1, Smyd4, Wdr81, Mir3971, Pitpna, Gm16075, Rph3al, Vps53, Coro6, Gm10392, Dhrs13, Tlcd1, Mir7653, Aldoc, Sarm1, Ift20, Tnfaip1, ENSMUSG00000055072,
AU040972, Rab11fip4, Gm23293, Utp6, Crlf3, Psmd11, Spaca3, 4930507D10Rik, ENSMUSG00000082726, Rasl10b, Mmp28, Lhx1, Lhx1os, Mrm1, Dhrs11, 4930502E09Rik, Myo19, Pigw, Chct1, Bcas3, Tbx2, 2610027K06Rik, Med13, Rnft1, Vmp1,
Ptrh2, Dhx40, Ypel2, ENSMUSG00000088184, ENSMUSG00000098943, ENSMUSG00000105025, Mir142b, Mir142, Mks1, Dynll2, Vezf1, Gm15892, ENSMUSG00000081304, Msi2, C030037D09Rik, Coil, Nog, ENSMUSG00000085798, Tom1l1, Gm22762, 4930405D11Rik, Kif2b, Mycbpap, Chad, ENSMUSG00000085992,
Spop, Nxph3, Igf2bp1, Gm29202, Atp5mc1, Hoxb8, Hoxb6, Hoxb3, Hoxb3os, Cbx1, Pnpo, Gm11532, Mir7235, Npepps, Gm11592, Mrpl45, Snora21, Rpl23, Fbxo47, Gm11630, Rpl19, Pnmt, Krt222, Gm12347, Krt19,
Klhl11, Nkiras2, Hspb9, Atp6v0a1, Mlx, Gm11615, Vat1, ENSMUSG00000065251, Sost, Mpp3, G6pc3, Slc25a39, ENSMUSG00000092641, Gpatch8, Gm11627, Kif18b, Dcakd, Rprml, Kansl1, LOC115487808, Tanc2, Limd2, ENSMUSG00000075480, Strada, Ern1,
Ddx5, Bptf, Cacng4, ENSMUSG00000087184, Gm11670, Gna13, Gm11696, Wipi1, Nherf1, Otop3, Hid1, Kctd2, Atp5pd, Sumo2, Itgb4, Ubald2, Snord1a, Snord1b, Mgat5b, Gm11729, Gm11733, Gm34418, ENSMUSG00000085434, Cep295nl, Ccdc40,
Tbc1d16, Nptx1, Gm11762, Rptor, Slc38a10, ENSMUSG00000085636, Mcrip1, P4hb, Sirt7, Mir6936, Cenpx, Lrrc45, Rac3, Gm11866, Dtnb, Dnajc27, Gm3625, Wdcp, Ubxn2a, Ldah, Osr1, Kcns3, Lratd1, Odc1, Gm22748,
Gm48398, Cpsf3, ENSMUSG00000062352, 4930480M12Rik, Gm29687, Gm47860, Dcdc2c, Gm20208, Tmem18, Prkar2b, Nampt, Hdac9, Snx13, Agr2, ENSMUSG00000105215, Gm29007, Arl4a, Arl4aos, Zfp277, Nrcam, Gm33680, Prkd1, G2e3, Coch, Arhgap5,
Npas3, Gm47552, Gm48655, Ralgapa1, ENSMUSG00000046747, ENSMUSG00000092949, Mipol1, Prps1l3, Mdga2, Rps29, ENSMUSG00000099021, ENSMUSG00000106279, Klhdc2, ENSMUSG00000099250, ENSMUSG00000105145, ENSMUSG00000105398, Sos2, Gm48747, ENSMUSG00000084463, ENSMUSG00000113976, Gm38170, Gm33929, Gm8075, ENSMUSG00000087700, Snapc1,
Gm29587, Sertad4b-ps, ENSMUSG00000113974, Kcnh5, Mthfd1, Gm47525, Fut8, ENSMUSG00000112150, Plek2, Pigh, Arg2, 9430078K24Rik, Gm26796, Smoc1, Rgs6, Psen1, Gm26571, Gm47943, Dnal1, Nek9, Batf, Flvcr2, Gpatch2l, Lrrc74a, Gstz1,
Sptlc2, Nrxn3, Tshr, Cep128, Gtf2a1, ENSMUSG00000112598, Gm48062, Eml5, Tdp1, Dglucy, Atxn3, Gm37019, Ubr7, Gon7, Gm28051, Serpina3a, ENSMUSG00000088789, Mir3069, Glrx5, ENSMUSG00000113722, Tunar, D430019H16Rik, Ccnk, Setd3, ENSMUSG00000097847,
Zfp839, ENSMUSG00000091498, Ankrd9, Cdc42bpb, Mark3, 2810029C07Rik, Gm48286, Gm15995, Tdrd9, Kif26a, Tmem179, Akt1, ENSMUSG00000103898, Gm47474, Tex22, Mta1, Ighv13-2, ENSMUSG00000093765, ENSMUSG00000105984, Gm48618, D230030E09Rik, Gm17177, Gm49287, Tasor2, Calm4,
Pitrm1, Larp4b, ENSMUSG00000093260, Gm47323, Mtr, Lgals8, Ero1b, ENSMUSG00000065158, Lyst, Ggps1, Psma2, Mrpl32, B230303A05Rik, Yae1d1, Gm48778, Trgv7, Stard3nl, Gm42683, Zscan12, H2ac14-ps, ENSMUSG00000105238, H2bc14, H4c11, H3c11, Pom121l2,
Gm11290, H2bc12, H2ac12, H2bc11, H2ac11, 4930557F10Rik, 4930586N03Rik, H2ac8, ENSMUSG00000104771, H4c3, H4c1, H1f1, Slc17a4, Carmil1, Gm11349, Gm22330, Foxc1, ENSMUSG00000085770, Psmg4, Slc22a23, Eci2, Gm22126, Gm47734, Txndc5, ENSMUSG00000114638,
ENSMUSG00000114491, Ofcc1, Gm47061, ENSMUSG00000114662, Sycp2l, Nedd9, Gm26877, Gm48569, Phactr1, Sirt5, Ranbp9, A330076C08Rik, Gm27007, Jarid2, Dtnbp1, Gm34466, ENSMUSG00000089211, Gmpr, Nhlrc1, A930002C04Rik, ENSMUSG00000114959, A330033J07Rik, A330048O09Rik, ENSMUSG00000097375, Gm37238,
Fgd3, Ippk, ENSMUSG00000101136, Nxnl2, Gm2762, Hrh2, Thoc3, Tspan17, Prelid1, Lman2, Caml, Pcbd2, Macroh2a1, Idnk, Gm48295, Kif27, Ntrk2, ENSMUSG00000021557, Isca1, ENSMUSG00000089875, Gm48397, Gas1, ENSMUSG00000114460, ENSMUSG00000080666, Gm5141,
Gm47583, Fancc, 1700024I08Rik, Ercc6l2, Zfp367, Gm47513, Uqcrb, Ramacl, Zfp712, ENSMUSG00000114516, Zfp457, Zfp456, Gm28041, Zfp429, Zfp58, ENSMUSG00000044081, Zfp65, ENSMUSG00000113121, Gm48593, Ube2ql1, Gm36529, ENSMUSG00000114038, Slc6a3, Tert, Trip13,
Brd9, Gm47469, Ell2, Rfesd, Slf1, 2210408I21Rik, Gm3963, ENSMUSG00000114639, Gm29318, Vcan, ENSMUSG00000106360, Zfyve16, Thbs4, AW495222, Scamp1, Gm48287, Gm32351, Tbca, Aggf1, Gm48133, Fam169a, Plp2rt, Enc1, ENSMUSG00000097932, Btf3,
Gm9828, Gm18134, Tnpo1, 2310020H05Rik, ENSMUSG00000114282, ENSMUSG00000103545, Cartpt, Bdp1, Ccdc125, Pik3r1, ENSMUSG00000104214, ENSMUSG00000114846, Gm47851, Dimt1, Kif2a, Rab3c, Setd9-ps, Gm15287, Map3k1, ENSMUSG00000085204, Mir449c, Cdc20b, ENSMUSG00000088814, ENSMUSG00000114659, Arl15,
A430090L17Rik, ENSMUSG00000086709, Tmem267, 3110070M22Rik, ENSMUSG00000089785, Gm48595, Gm5087, Gm11100, Il3ra, Nr1d2, Ube2e2, Gm48781, Gm21738, D14Ertd670e, Saysd1, Kcnk5, Gm48395, ENSMUSG00000084942, Sec24c, ENSMUSG00000088873, ENSMUSG00000114352, Zfp503, Rps24, Zcchc24, Cacna2d3,
Pbrm1, Gnl3, Nisch, Dph3, Oxnad1, Timm23, Parg, Gm15512, Mapk8, Gm17110, Ccser2, Sh2d4b, Prxl2a, ENSMUSG00000115209, Ubb-ps, Gm15217, Cgrrf1, ENSMUSG00000061510, ENSMUSG00000115100, Gm48986, Tmem260, Gm49120, Otx2, Tep1, Gm26782,
ENSMUSG00000091293, Tmem253, Supt16, ENSMUSG00000097533, Mettl3, Trav17, Trav23, Traj59, Traj61, Traj60, Ajuba, Cmtm5, Parp4, Cpap, Gm8983, Gja3, Gjb2, Fgf9, Cab39l, Neil2, Mtmr9, Sox7, Hmbox1, Ints9, Zfp395,
Elp3, Clu, Ebf2, ENSMUSG00000093744, Ppp3cc, Gfra2, Fndc3a, Rb1, Itm2b, Htr2a, Esd, ENSMUSG00000115002, Lrch1, Dgkh, Mtrf1, Kbtbd7, Sugt1, Gm10845, Gm49053, Gm48963, ENSMUSG00000115821, Commd6, ENSMUSG00000053821, Fbxl3, Gm16259,
Gm53008, Gm53007, Gpc5, Dct, Gpr180, Hs6st3, Mbnl2, Dock9, Tmtc4, Selenop, Fbxo4, Oxct1, ENSMUSG00000087221, Plcxd3, Gm49095, Lifr, Brix1, Rad1, Rai14, 4930556M19Rik, Amacr, ENSMUSG00000115441, Zfr, Mtmr12, Cdh6,
Myo10, Ctnnd2, ENSMUSG00000068964, Cct5, Atpsckmt, Tspyl5, Rpl30, ENSMUSG00000115685, Rida, Pop1, Rgs22, Gm34093, Ncald, Ubr5, Gm49312, Oxr1, ENSMUSG00000097232, Eif3e, Eny2, Nudcd1, Ext1, Mtbp, Mrpl13, Tbc1d31, Ntaq1
